Organism: Nakaseomyces glabratus CBS 138
Source: Gene Ontology annotations
Aspect: biological process
Evidence codes: IEA electronic annotation

Genes annotated directly: acts upstream of or within, IEA (11):
- CAGL0E02233g
- CAGL0E05918g
- CAGL0H08998g
- CAGL0I05852g
- CAGL0I07051g
- CAGL0J06336g
- CAGL0J09328g
- CAGL0J10846g
- CAGL0L10648g
- CAGL0M12342g
- PHO80 (Pho80p)

Further genes annotated to more specific terms (1):
- CAGL0K06369g

GO term: regulation of cyclin-dependent protein serine/threonine kinase activity
Any process that modulates the frequency, rate or extent of cyclin-dependent protein serine/threonine kinase activity.
Identifier: GO:0000079
Synonyms: regulation of CDK activity
Parent terms: is a regulation of protein serine/threonine kinase activity
Child terms with annotated genes: positive regulation of cyclin-dependent protein serine/threonine kinase activity (1)
